Gene set: PMC7000407 F2
Species: Homo sapiens
Database: Enrichr library PFOCR Pathways 2023
Study: PMC7000407
Set type: genes read from a pathway figure of a published paper
Resource: https://pfocr.wikipathways.org/

Genes (9):
EIF2A ATG7 ATG12 ATG5 MTOR ATF4 ATG3 ULK1 TSC2
